GO term: primary miRNA processing
Species: Xenopus tropicalis
Database: Gene Ontology annotations
Description: A process involved in the conversion of a primary microRNA transcript into a pre-microRNA molecule.
Identifier: GO:0031053
Synonyms: pri-miRNA processing; primary microRNA processing; primary miRNA modification
Parent terms: is a miRNA processing
Aspect: biological process
Evidence codes: IBA biological aspect of ancestor; IEA electronic annotation

Genes annotated directly (3):
- srrt (serrate, RNA effector molecule): involved in, IBA
- drosha (drosha ribonuclease type III): involved in, IBA
- dgcr8 (DGCR8 microprocessor complex subunit): acts upstream of or within, IEA | involved in, IBA
